Organism: Homo sapiens
Source: Harmonizome dataset HMDB Metabolites of Enzymes
Set type: metabolite
Association: protein-metabolite associations by manual literature curation
Measurement: association by literature curation

Genes (50):
- B3GALT5 (beta-1,3-galactosyltransferase 5)
- B3GAT1 (beta-1,3-glucuronyltransferase 1)
- B3GNT5 (UDP-GlcNAc:betaGal beta-1,3-N-acetylglucosaminyltransferase 5)
- CD1A (CD1a molecule)
- CD1B (CD1b molecule)
- CD1C (CD1c molecule)
- CD1D (CD1d molecule)
- CD1E (CD1e molecule)
- CPTP (ceramide-1-phosphate transfer protein)
- ENPP7 (ectonucleotide pyrophosphatase/phosphodiesterase 7)
- GBA2 (glucosylceramidase beta 2)
- GBGT1 (globoside alpha-1,3-N-acetylgalactosaminyltransferase 1 (FORS blood group))
- GLTP (glycolipid transfer protein)
- GLTPD2 (glycolipid transfer protein domain containing 2)
- GM2A (ganglioside GM2 activator)
- GPAA1 (glycosylphosphatidylinositol anchor attachment 1)
- LBP (lipopolysaccharide binding protein)
- NPC2 (NPC intracellular cholesterol transporter 2)
- PIGA (phosphatidylinositol glycan anchor biosynthesis class A)
- PIGB (phosphatidylinositol glycan anchor biosynthesis class B)
- PIGC (phosphatidylinositol glycan anchor biosynthesis class C)
- PIGF (phosphatidylinositol glycan anchor biosynthesis class F)
- PIGG (phosphatidylinositol glycan anchor biosynthesis class G (EMM blood group))
- PIGH (phosphatidylinositol glycan anchor biosynthesis class H)
- PIGK (phosphatidylinositol glycan anchor biosynthesis class K)
- PIGL (phosphatidylinositol glycan anchor biosynthesis class L)
- PIGM (phosphatidylinositol glycan anchor biosynthesis class M)
- PIGN (phosphatidylinositol glycan anchor biosynthesis class N)
- PIGO (phosphatidylinositol glycan anchor biosynthesis class O)
- PIGP (phosphatidylinositol glycan anchor biosynthesis class P)
- PIGQ (phosphatidylinositol glycan anchor biosynthesis class Q)
- PIGS (phosphatidylinositol glycan anchor biosynthesis class S)
- PIGT (phosphatidylinositol glycan anchor biosynthesis class T)
- PIGU (phosphatidylinositol glycan anchor biosynthesis class U)
- PIGV (phosphatidylinositol glycan anchor biosynthesis class V)
- PIGW (phosphatidylinositol glycan anchor biosynthesis class W)
- PIGX (phosphatidylinositol glycan anchor biosynthesis class X)
- PIGY (phosphatidylinositol glycan anchor biosynthesis class Y)
- PIGZ (phosphatidylinositol glycan anchor biosynthesis class Z (Gwada blood group))
- PLCD3 (phospholipase C delta 3)
- PLEKHA8 (pleckstrin homology domain containing A8)
- PLEKHA8P1 (pleckstrin homology domain containing A8 pseudogene 1)
- PSAP (prosaposin)
- SAMD8 (sterile alpha motif domain containing 8)
- SGMS1 (sphingomyelin synthase 1)
- SGMS2 (sphingomyelin synthase 2)
- SMPD1 (sphingomyelin phosphodiesterase 1)
- SMPD2 (sphingomyelin phosphodiesterase 2)
- SMPD3 (sphingomyelin phosphodiesterase 3)
- SMPD4 (sphingomyelin phosphodiesterase 4)

Set: SM(d18:0/24:1(15Z)(OH))
Link: http://www.hmdb.ca/metabolites/HMDB13469
